Organism: Homo sapiens
Source: DisGeNET, all sources
Class: Neoplastic Process

Score 0.1 to 0.3 (5):
MC2R, STAR, TXNRD2, NNT, MRAP

Score below 0.1, mostly text-mined (1):
- INSL3 (insulin like 3)

Disease: Leydig cell neoplasia
UMLS: C4022011
